Organism: Homo sapiens
Source: DISEASES (Jensen lab), knowledge channel; confidence from 1 to 5

Genes annotated directly (1):
- DPY19L2 (dpy-19 like 2): confidence 5, MedlinePlus

Term: male infertility due to globozoospermia
A spermatogenic failure characterized by male infertility caused by the majority of spermatozoa having round heads and acrosome defects.
Identifier: DOID:0112312
Synonyms: globozoospermia; globozoospermias; globozoospermia syndrome; male infertility due to round-headed spermatozoa
Parent terms: is a spermatogenic failure; is a Teratozoospermia
Child terms with annotated genes: spermatogenic failure 9 (1)
